Disease: dilated cardiomyopathy 1G
Species: Rattus norvegicus
Database: Alliance of Genome Resources disease annotations
Description: A dilated cardiomyopathy that has material basis in mutation in the TTN gene on chromosome 2q31.
Identifier: DOID:0110430
Synonyms: CMD1G
Parent terms: is a monogenic disease; is a dilated cardiomyopathy
Evidence codes: IEA electronic annotation

Associated genes (1):
- Ttn (titin): implicated via orthology, IEA based on TTN (Hsa), Ttn (Mmu)
